# C3

Organism: Homo sapiens
Source: Enrichr library BioPlex 2017
Set type: proteins that physically interact with the named protein or belong to its complex
Resource: http://bioplex.hms.harvard.edu/

Genes (10):
CDK15, ZSCAN20, PDE4DIP, DDX31, MAPK6, GDPD1, SNX27, DDX19B, CA8, ASCC1
